Curated Gene Ontology annotations of one organism
Evidence codes: EXP inferred from experiment; IDA direct assay; IPI physical interaction; ISS sequence or structural similarity

host cell Golgi apparatus (cellular component, GO:0044177)
- UL135 (Protein UL135): located in, ISS

host cell cytoplasm (cellular component, GO:0030430)
- UL42 (Protein UL42): located in, ISS
- UL83 (65 kDa phosphoprotein): located in, ISS

host cell membrane (cellular component, GO:0033644)
- UL42: located in, ISS

host cell nucleus (cellular component, GO:0042025)
- UL83: located in, ISS
- UL123 (Immediate early protein IE1): located in, EXP PMID:15220454; located in, EXP PMID:9151854; located in, EXP PMID:16497831

host cell plasma membrane (cellular component, GO:0020002)
- US28 (G protein-coupled receptor homolog US28): located in, ISS
- UL135: located in, ISS

viral tegument (cellular component, GO:0019033)
- UL83: located in, ISS

virion membrane (cellular component, GO:0055036)
- gH (Envelope glycoprotein H): located in, ISS

cysteine-type deubiquitinase activity (molecular function, GO:0004843)
- UL48 (Large tegument protein deneddylase): enables, EXP PMID:19759126

protein binding (molecular function, GO:0005515)
- UL123: enables, IPI with UniProtKB:P23497 PMID:21880768

protein serine kinase activity (molecular function, GO:0106310)
- UL97 (Serine/threonine protein kinase UL97): enables, ISS

DNA-templated viral transcription (biological process, GO:0039695)
- UL122 (Viral transcription factor IE2): involved in, IDA PMID:2157038
- UL123: involved in, IDA PMID:2157038

symbiont-mediated perturbation of host autophagy (biological process, GO:0075071)
- UL42: involved in, EXP PMID:31107917

Organism: Human herpesvirus 5 strain Towne
